Organism: Caenorhabditis elegans
Source: Gene Ontology annotations
Aspect: biological process
Evidence codes: IMP mutant phenotype

Genes annotated directly (1):
- metl-5 (rRNA N(6)-adenosine-methyltransferase metl-5): involved in, IMP PMID:32494643

Further genes annotated to more specific terms (1):
nck-1

GO term: positive regulation of translation in response to stress
Any process that activates or increases the frequency, rate or extent of translation as a result of a stimulus indicating the organism is under stress.
Identifier: GO:0032056
Synonyms: up regulation of translation in response to stress; up-regulation of translation in response to stress; upregulation of translation in response to stress
Parent terms: is a regulation of translation in response to stress; is a positive regulation of translation
Child terms with annotated genes: positive regulation of translation in response to endoplasmic reticulum stress (1)
